Organism: Rattus norvegicus
Source: Gene Ontology annotations
Aspect: molecular function
Evidence codes: IBA biological aspect of ancestor; IEA electronic annotation; ISO sequence orthology

Genes annotated directly (1):
- Tsr3 (TSR3 ribosome maturation factor): enables, IEA; IBA; ISO

GO term: rRNA small subunit aminocarboxypropyltransferase activity
Catalysis of the reaction: N1-methylpseudouridine in small subunit rRNA + S-adenosyl-L-methionine = H+ + N1-methyl-N3-[(3S)-3-amino-3-carboxypropyl]pseudouridine in small subunit rRNA + S-methyl-5'-thioadenosine.
Identifier: GO:0106388
Parent terms: is a transferase activity, transferring alkyl or aryl (other than methyl) groups; is a catalytic activity, acting on a rRNA
